ClinVar Gene-Phenotype Associations
Organism: Homo sapiens
Source: Harmonizome
SNP-phenotype associations curated by ClinVar users from various sources

Diabetes mellitus: KCNJ11
  A metabolic disorder characterized by abnormally high blood sugar levels due to diminished production of insulin or insulin resistance/desensitization.. A heterogeneous group of disorders characterized by HYPERGLYCEMIA and GLUCOSE INTOLERANCE. (Experimental Factor Ontology, EFO_0000400)
Interfrontal craniofaciosynostosis: FGFR1
Xerocytosis: PIEZO1
Sclerosteosis 2: LRP4
Sialuria: GNE
  A lysosomal storage disease characterized by increased sialic acid in the urine. (Human Disease Ontology, DOID_3659)
Hypochondrogenesis: COL2A1
  An osteochondrodysplasia that has_material_basis_in a mutation in the COL2A1 gene which affects bone growth and results_in a small body, hydrops fetalis, and abnormal ossification located_in vertebral column or located_in pelvis. The disease has_symptom enlarged abdomen. (Human Disease Ontology, DOID_0080044)
Keratoconus 1: VSX1, ZNF469
Hyperbiliverdinemia: BLVRA
Dysplasminogenemia: PLG
Hydroxykynureninuria: KYNU
Lathosterolosis: SC5D
  Lathosterolosis is an extremely rare inborn error of sterol biosynthesis characterized by facial dysmorphism, congenital anomalies (including limb and kidney anomalies), failure to thrive, developmental delay and liver disease. (Orphanet Rare Disease Ontology, Orphanet_46059)
Harderoporphyria: CPOX
Dysfibrinogenemia: FGA
  Qualitatively abnormal fibrinogen. (Human Phenotype Ontology, HP_0011901)
Sitosterolemia: ABCG8
Opsismodysplasia: INPPL1
Hyperlysinemia: AASS
  An amino acid metabolic disorder that involves an abnormal increase of lysine in the blood. (Human Disease Ontology, DOID_9274)
Sclerosteosis: SOST
  A hyperostosis characterized by excessive bone formation most prominent in the skull, mandible, clavicle, ribs and diaphyses of long bones; bone formation occurs throughout life. (Human Disease Ontology, DOID_0060251)
Metachondromatosis: PTPN11
  Metachondromatosis (MC) is a rare disorder characterized by the presence of both multiple enchondromas and osteochondroma-like lesions. (Orphanet Rare Disease Ontology, Orphanet_2499)
Microspherophakia: LTBP2
Ovarioleukodystrophy: EIF2B2, EIF2B4, EIF2B5
Hypodysfibrinogenemia: FGG
Desmosterolosis: DHCR24
  Desmosterolosis is a very rare sterol biosynthesis disorder (see this term) characterized by multiple congenital anomalies, failure to thrive and intellectual disability, with elevated levels of desmosterol. (Orphanet Rare Disease Ontology, Orphanet_35107)
Insulin resistance: INSR
  diminished effectiveness of insulin in lowering plasma glucose levels (Experimental Factor Ontology, EFO_0002614)
Neuroferritinopathy: FTL
  Neuroferritinopathy is a late-onset type of neurodegeneration with brain iron accumulation (NBIA; see this term) characterized by progressive chorea or dystonia and subtle cognitive deficits. (Orphanet Rare Disease Ontology, Orphanet_157846)
Neuroblastoma 3: ALK
Choreoacanthocytosis: VPS13A
Pyknodysostosis: CTSK
Trimethylaminuria: FMO3
  Increased concentration of trimethylamine in the urine. (Human Phenotype Ontology, HP_0003614)
Phosphohydroxylysinuria: PHYKPL
Fucosidosis: FUCA1
  OMIM mapping confirmed by DO. [SN]. (Human Disease Ontology, DOID_14500)
